Organism: Homo sapiens
Source: Harmonizome dataset COMPARTMENTS Curated Protein Localization Evidence Scores
Set type: cellular component
Association: protein-cellular component associations by integrating evidence from manual literature curation
Measurement: association by literature curation

Genes (1125):
PSEN1, EGFR, PTGIS, CLN3, TEK, CAV1, ASPH, AKAP6, UMOD, CASQ2, PKD2, JPH2, JPH3, JPH1, JPH4, RYR2, RYR1, TLR9, ART1, SLC17A3, PLOD3, TF, CXADR, SSR4, TMEM67,
SIGMAR1, PLOD2, PLOD1, MLC1, AQP1, TRPM8, ATP2A1, ATP2A2, MYO1C, RHO, TRDN, CYP4A11, SRI, LTC4S, CYP4F2, PI4KB, SLC27A5, SEC61B, HSD3B1, HSD3B2, DHCR7, SRPRA, STX17, KCNMA1, GJA1,
ITPR2, ITPR3, CASQ1, SLC23A2, CHERP, SSR3, HMOX1, CD34, GUCY2D, GUCY2F, CYP4F12, MTDH, RYR3, SRP9P1, DMPK, TMEM38A, TMEM38B, SRP9, SHROOM4, SPPL3, ERGIC2, C19orf12, HLA-DQB1, HLA-DQB3, MPDU1,
EBP, SEC61A1, CRIPTO, TAP1, TAP2, SLC18A1, STS, ZW10, AHRR, NAT8, ALG3, RTN1, POMT1, ALDH3A2, CYP2D6, OCA2, ATP10B, EMD, USP19, TMTC2, SCNN1A, ATF6B, CYP3A5, RCE1, ABCB9,
STIM1, ANTXR2, HLA-DQA1, SAMD8, FDFT1, AADAC, EPCAM, DST, MAPK3, MAPK1, RASGRP1, HCK, ENTPD2, SGPL1, NUS1, PSKH1, SLC29A1, SSR1, SSR2, HM13, DPM3, DPM2, CKAP4, OS9, TMED2,
TMED1, RINT1, CALHM1, HPN, CYP1A1, CYP1A2, CYP2A6, ESYT1, ESYT2, ESYT3, CYP2C18, BSCL2, TESPA1, STT3B, STT3A, CYP2R1, CYP8B1, ANKLE2, RSAD2, CAVIN3, MOGS, CAVIN2, CAV2, MET, CYP46A1,
MIA3, UGT3A1, AJAP1, VAPB, CANX, CYP2B6, AMFR, TBC1D20, SLC27A4, SLC27A2, ALOX5AP, C5AR2, USP17L2, DCSTAMP, RHBDF1, CYP2C19, TMX1, CYP2J2, CLCA2, UBIAD1, APOL2, NOS3, MAPK8IP1, SQLE, SPTLC2,
SPTLC3, SPTLC1, CYP7B1, AGPAT3, GPAT3, CYP3A43, KIF18A, BCAP31, ALG10, CREB3, ORMDL3, ORMDL1, RASGRF2, GRM6, DHRS9, CYP4B1, CTDNEP1, TOMM20, VKORC1L1, EMC9, EMC8, FLOT1, FLOT2, EMC3, EMC2,
EMC1, EMC7, EMC6, EMC4, SPTSSA, SPTSSB, DERL1, DERL2, DERL3, SURF4, CYP7A1, SPPL2A, SPPL2C, SPPL2B, HLA-DPA1, PTGS2, PTGS1, CYP26A1, HSP90B1, ZFYVE27, SLC37A4, HLA-DRB4, YIF1A, GPAA1, MUC20,
RNF5, PMEL, INSIG1, DDOST, MX1, ERLIN1, ERLIN2, G6PC1, ERP44, SREBF2, SREBF1, SLC28A3, PARP16, CD74, TOR1A, GNAT1, ATF6, HERPUD1, SDCBP, SLC39A7, TRAM1, VRK2, SEC13, PSENEN, PGAP3,
LDLRAP1, HLA-DPB1, EIF5A, LRPPRC, HSD3B7, KTN1, PEX16, RNF43, LRRC59, MARCHF5, MARCHF6, CLSTN2, ATG14, TREX1, DSTYK, SCARB1, NOD1, ERN1, EMC10, CASP4, HYAL2, DEGS1, RTN4, RTN2, RTN3,
WFS1, DGAT2L6, RAB10, RAB14, LMAN2L, SLC35G1, MYRF, ATG9A, EHD2, TRIM13, DPAGT1, HMGCR, CYP2E1, SLC16A11, SPINK5, CYP2A13, STING1, LMAN1, ZFYVE1, SLC26A6, BNIP1, NECAB3, SARAF, KDELR2, KDELR3,
NR3C2, CYB5R3, CD4, HMGCLL1, CISD2, EIF2AK3, PIGA, PIGB, PIGK, PIGS, PIGT, PIGU, PIGV, PIGY, SELENOS, PITPNM1, LIPE, SLC35D1, IL15RA, DHCR24, ERBIN, MAL, VMA21, CLGN, MMGT1,
DOLK, CYP3A7, CYP3A4, SGK1, HLA-DRA, TLR3, UBXN8, SLC9A6, CFTR, PLPP7, OSCP1, CLSTN3, DLC1, CYB5A, POR, ITPR1, PACSIN2, MPDZ, SOAT2, TOR1AIP2, RNF185, BMPR2, SDR16C5, GPSM1, MLANA,
INSIG2, CYP39A1, RPN1, TAPBP, ACSL4, TMPRSS3, ANO5, CYP2C9, CYP2C8, NOMO2, FMO2, FMO3, FMO1, FMO4, FMO5, DPP4, ELOVL4, ELOVL1, TECR, RHCG, RIC3, KCNQ4, PLN, HTRA2, SPCS1,
ACER3, SEC63, CYP21A2, YIPF5, APH1A, LNPK, SELENOK, CAVIN1, FKBP1B, AQP5, THY1, SLC22A6, MYO1A, IL6R, TJP1, SLC23A1, MAL2, RETSAT, ATP6V1B1, ANXA13, MAGT1, PTCH1, HLA-DQB2, LPCAT4, LPCAT2,
LPCAT3, LPCAT1, SRD5A3, SRD5A2, SRD5A1, GJC1, SMPD4, ADAM17, PLA2G2A, HLA-B, HLA-A, HLA-G, HLA-F, EZR, ALG8, ALG2, ALG1, ALG6, ALG5, NOTCH4, NOTCH1, NOTCH2, NOTCH3, CALR, LRAT,
HSD11B1, CDIPT, RHBDD1, PROS1, PLD1, PLD2, EXT2, EXT1, LRP8, HLA-DQA2, PTDSS1, PTDSS2, KDSR, CYP26B1, P2RY12, PREB, HSD17B2, HSD17B3, HSD17B7, DPM1, CDH13, SC5D, PCYT2, IRAG2, SYNE4,
UBQLN4, HSD17B12, DHDDS, HDAC6, TM7SF2, CERS6, CERS4, CERS5, CERS2, CERS3, CERS1, EXTL3, INSR, APOB, MBOAT2, MBOAT7, MBOAT4, UNC93B1, PITPNB, SVIP, PLA2G4C, PLA2G4A, CYP19A1, HMOX2, ALG9,
SEC22A, MGST2, MGST3, MGST1, LSS, VAPA, F2R, PTGDS, TYRO3, SEC11A, SEC11C, PCYT1A, PCYT1B, HLA-C, HLA-E, FADS1, FADS2, FITM2, RHBDF2, ATL1, CYP2W1, SLC51A, SEC31A, DGAT1, DGAT2,
SAR1B, GPAT4, AGPAT5, AGPAT4, AGPAT2, AGPAT1, DNAJB9, TBXAS1, ANXA7, FAF1, FAF2, ALG12, ALG13, ALG14, DTNBP1, RDH10, G6PC3, G6PC2, VKORC1, CYP17A1, MARVELD2, SRPRB, ATP2A3, ATP1A1, VCP,
LPGAT1, HLA-DRB3, HLA-DRB1, HLA-DRB5, TUSC3, SEC24D, SEC24A, SEC24C, SEC24B, PLP2, PIGP, TGFBR2, RDH11, CYP1B1, IRS1, CYP4F11, CEPT1, SCN5A, VAMP7, SELENOI, PGAP1, PGAP2, ATP1B1, MLEC, PML,
CYP2U1, GJB1, MARCHF1, EDEM2, EDEM3, EDEM1, SGPP2, SGPP1, TRPC4, DOLPP1, DEGS2, RAB17, SEC23A, UGT1A9, UGT1A4, UGT1A6, UGT1A7, UGT1A1, PDIA6, PDIA5, PTGES, LCLAT1, PEMT, SERP1, RAE1,
SACM1L, SLC33A1, GGCX, SRC, PLAUR, PIGC, PIGF, PIGG, PIGH, PIGL, PIGM, PIGN, PIGO, PIGQ, PIGW, PIGX, PLVAP, BAX, CYP26C1, CLDN4, CYP2F1, NSDHL, CERT1, LRIT1, TACSTD2,
TLR7, TLR8, UBXN7, UBXN1, SYVN1, GHRHR, MSMO1, MYOF, IRAG1, CDS1, ATP2B4, PPM1L, PLD4, CYP2S1, MGLL, PNPLA3, PNPLA2, PNPLA8, DAD1, SOAT1, OSTC, RANGRF, HSPA5, RDH5, RPN2,
CYP4F8, CYP4F3, CYP51A1, ACSL1, ACSL6, ACSL5, LPIN2, LPIN3, LPIN1, ELOVL6, ELOVL7, ELOVL5, ELOVL2, ELOVL3, SPCS2, SPCS3, ACER1, SELE, CD55, AQP2, DLG1, ANK2, UPK2, FKBP14, FKBP10,
FKBP11, FKBP1A, SHANK2, KCNA5, KCNN4, TTC9B, SERINC1, JAK2, TTYH1, DHRS7C, FITM1, ARL6IP1, SLC34A1, SLC22A5, GNB1, RP9, PSEN2, HRC, STX2, GPIHBP1, VANGL2, DNAJC3, ERBB2, ERBB3, SLC9A1,
PROM1, SLC2A1, FKBP4, FKBP5, FKBP6, FKBP7, FKBP2, FKBP3, FKBP8, FKBP9, FKBPL, PTH1R, PPT1, ATP7A, GPR143, FAIM2, STOM, CD24, LYN, SI, ARL6, SLC4A4, SLC4A1, MAP7, P2RX2,
MUC17, PARD3, SLC29A2, PFKM, NPHS2, TCIRG1, DUOX1, NAALADL1, AQP3, LCT, SLC14A2, OLR1, PLSCR1, SULF1, ATP6V0A4, SPTBN5, CAV3, B4GALT1, PPP2R1B, CBLIF, NTSR1, C5AR1, RHBG, SLC7A8, SLC7A5,
CHRM3, JUP, CARD11, NHS, CIB1, ATP6V0D2, SLC34A2, FRMPD2, CASK, XPO1, LCK, ANK1, ANK3, SLC22A9, TTC8, STOML2, ATP8B1, SLC3A2, PATJ, SNAP25, SLC30A5, KCNJ4, PDZD11, DPEP1, CRB1,
CRB3, IKBKB, SLC46A1, SLC26A4, SLC6A4, ARID3A, ARID3C, ABCC2, SLCO1B3, AKAP7, ANGPT1, SLC67A1, SLC22A12, SLC22A11, PARK7, GHSR, BBS9, BBS1, BBS2, BBS7, CLIP3, CD48, S1PR1, PI4K2A, FAS,
SLC11A2, BEST1, LAMTOR4, LAMTOR5, LAMTOR1, LAMTOR2, LAMTOR3, KDR, SLC22A8, PKHD1, CEACAM5, MGAM, CLDN19, CNEP1R1, MEGF10, ITGA9, ITGA6, DAG1, ADRA2A, SMPD2, SORBS1, OPN1MW, BCL2, NAPEPLD, GPC1,
SLC6A20, CDH17, AMN, ARL13B, ITGB1, ITGB4, LRP2, CHRNA7, ANKS4B, MYADM, MUC13, ATP6V1E1, KRTCAP2, CDH15, PLET1, PALM, GRK1, SYNE3, TNF, EXTL1, EXTL2, TGFA, APP, AP2A1, DMD,
PKD1, NHERF1, SLC40A1, PAG1, CHRFAM7A, PRNP, PDGFRB, ITLN1, KCNJ10, PORCN, LAT2, REEP1, REEP2, REEP6, DISP1, PDGFB, DUOXA1, DUOXA2, ABCD4, OPN1SW, OPN1LW, LPO, NRG1, CD226, FXYD3,
TSC2, DHRS3, NKD2, CBL, SLC22A4, ABCA4, ABCA1, SCAP, MTCL1, ATP1A2, RNF133, PIKFYVE, SHH, STX3, STX4, PDZK1, CUBN, HEPH, CANT1, GNAT2, CA4, FMN2, RFTN1, ATP1B3, MSN,
OPN1MW2, CACNA1H, CACNA1C, SLC22A13, RAP2B, CPT1C, TRIQK, BTK, SLC16A10, ENPEP, BSND, SLC26A7, SLC26A9, SEPTIN2, PDE6B, PDE6A, PDE6G, MALL, ENPP1, EDA, P2RY1, P2RY4, GUCA1A, GUCA1C, GUCA1B,
ERBB4, CD300LG, SLC4A11, POMK, PTPRO, TNFRSF1B, TNFRSF1A, BBS4, JAGN1, CD79A, HSP90AB1, TMEM231, TMEM17, STXBP3, PRKCZ, LMF1, SNCA, PODXL, SLC12A6, SLC12A3, SLC12A2, FURIN, NAIP, S100G, RRBP1,
NUCB2, IGF1R, FASLG, TMEM114, ACE2, RNF180, GPM6B, BST2, OCLN, SHROOM2, NEDD4, SLC2A5, ASPNAT, STX12, STK39, KCNQ1, TRPC1, CADM1, CNNM2, CAPN2, LAT, GNGT1, SHANK3, ADCY2, NPLOC4,
ABCG8, FZD6, NOS1, SLC34A3, USH2A, ABCG5, MUC1, CRB2, SHROOM3, ITGA1, ITGA3, UPK1B, NPC1, GJB6, SLC22A2, KCNA3, KCNA1, RIPK1, RAB27A, RAB27B, DCC, SCRIB, PDPN, PIP, SLC4A7,
SLC4A2, SLCO2B1, PRPH, PLLP, PCM1, LRRK2, P2RX1, P2RX3, DSP, LIN7A, FADD, KISS1, MS4A2, DAB2, RAB5A, CLDND1, EMP2, CDH16, NPHS1, TRADD, F2RL2, KRAS, ADAM9, LHFPL5, AMOTL1,
AMOTL2, CDHR1, NOX4, KNCN, AQP4, AQP8, AQP9, ADORA1, TNR, CTNNA2, GP2, SLC13A5, IGFBP2, ABCG2, KCNK1, STAT6, SPTBN2, EDNRB, CCDC6, NHERF2, CYBA, FZD3, CDH2, ROM1, GSK3B,
AKR1A1, TRPM6, SLC8A1, RTN4RL1, RTN4RL2, ATP6V0D1, ARRB2, ARRB1, GRIP1, STOML3, EPS15, NUMB, CD36, FXYD2, GPRC5B, TRAF2, SDC4, SGCA, TSPEAR, EPHB1, SLC10A2, ABCA7, ACY3, CLCN3, UTRN,
FN1, PTK2, PRKAA1, SMO, STC1, KCNE4, CA11, TJP3, HPGD, CACNB3, GNAT3, BSG, OXTR, CA9, CA2, TRPV5, BIRC3, SLC39A4, SLC39A5, RET, VAMP3, SSTR3, CTNNB1, ATP1B2, NFAM1,
DDR2, DSG2, MTTP, OPRD1, CASP8, ADRB2, PRICKLE2, RHOQ, CD14, SLC26A3, SLC26A5, CDH1, SLC5A1, SLC6A2, ST14, MYO7A, ATP6V1A, CD9, ABCC4, UPK3A, CLTB, SLC4A10, GNAI2, GNAI3, CLDN1,
CLDN7, DSG1, CLDN8, CD44, CD46, ATP12A, PRKCI, PHLPP2, BCL10, MIP, SLC9A3, LZTS1, SLC12A1, ATP2B2, SLC10A1, PTK2B, CNGA1, CNGA3, SLC22A1, CSK, ANO1, ADGRG2, HPSE, EFNB1, OTOA

Set: membrane region
A membrane that is a part of a larger membrane. Examples include the apical region of the plasma membrane of an epithelial cell and the various regions of the endoplasmic reticulum membrane. (Gene Ontology, GO_0098589)
